GO term: regulation of renal output by angiotensin
Species: Homo sapiens
Database: Gene Ontology annotations
Description: The process in which angiotensin directly modulates the rate of urine output by the kidney.
Identifier: GO:0002019
Synonyms: angiotensin mediated regulation of renal output; angiotensin-mediated regulation of renal output
Parent terms: is a regulation of blood volume by renin-angiotensin
Child terms with annotated genes: negative regulation of renal output by angiotensin (1)
Aspect: biological process
Evidence codes: IC inferred by curator; NAS non-traceable author statement

Genes annotated directly (2):
- ACE (angiotensin I converting enzyme): involved in, IC PMID:1668266
- AGT (angiotensinogen): involved in, NAS PMID:17159080

Further genes annotated to more specific terms (1):
CYBA
